Kinase: MAPK15 (mitogen-activated protein kinase 15)
Species: Homo sapiens
Database: KEA3, GTEx.coexp library
Content: genes co-expressed with the kinase across GTEx samples

Co-expressed genes (300):
LINC01571, CFAP90, CETN2, LMNTD1, CYTH2, ARMC3, SAXO4, C11orf97, SFTA3, LINC02265, CIMIP5, EFHC1, FBXO15, LDLRAD1, CCDC13, CFAP52, FBF1, WDR86-AS1, ZDHHC1, DNAI3, DNAJB13, CFAP54, LINC02345, CIMAP3, MROH9,
NKX2-1-AS1, PIGQ, DNAAF11, ANKUB1, VWA5B1, C22orf15, CFAP74, IQCK, LRTOMT, ODAD4, C1orf141, CFAP44, ANKRD45, DNAI1, LRRC56, DNAAF6, ODAD3, SPMIP6, STOML3, WDR93, TEKT4, CCDC17, PLCH1, CFAP65, GRAMD2A,
CASC2, RP1, CFAP300, STK36, TEKT1, STMND1, LINC01392, DNAH1, ANKRD66, LCN12, SAXO2, AK7, CCDC30, CCDC57, IQCH, ODAD1, IFT140, EFHC2, CCDC170, DNALI1, CIMIP1, HOATZ, DNAH3, DLEC1, CCDC146,
SPATA18, CFAP141, CAPS2, GOLGA2P5, C2orf92, SPEF2, CFAP77, DRC12, DTHD1, SPAG17, ANKFN1, AK9, CABCOCO1, CFAP57, NEK5, CCDC180, CFAP119, ADGB, SLC25A29, KCNRG, CFAP95, DRC1, ECT2L, CCDC78, RSPH10B2,
CFAP46, TMEM212, C1orf87, CCDC24, CDHR3, CFAP45, CFAP144, KIF26B-AS1, FBXO36, LRRC74B, DNAAF3, INTU, LRRC43, CFAP58, TEKT2, LINC01267, PLEKHG4B, TSNAXIP1, SNTN, EFCAB10, SDR42E2, CAPSL, RIBC1, CFAP298, TTLL10-AS1,
CFAP107, TCTN1, WDR27, CAPS, MOK, RAB36, DNAAF4, C10orf67, EFCAB12, VWA3A, RABL2B, FRMPD2, CFAP276, TMEM234, CFAP126, CCDC157, LRRC71, IFT46, CFAP299, CCDC40, LRRC46, CCDC74A, DNAI7, SPATA6L, ZMIZ2,
CFAP161, CFAP43, CATIP, LINC02166, DRC9, ARMC2, AK8, CCDC60, CIMAP1B, CLXN, DNAH5, SPACA9, C6orf118, RFX3, AHI1-DT, C11orf16, NEK11, UBXN11, TSPAN19, DNAH2, TTLL9, DNAAF1, HYDIN, KATNAL2, CFAP263,
CFAP70, CFAP96, ZBBX, NME9, PIERCE1, DRC11, LRRC37A3, CCDC74B, FAM216B, CNGA4, CCDC191, CCDC33, LRRIQ1, FANK1, TMEM231, CFAP47, ZNF19, MAP3K19, CDHR4, IFT172, EFHB, DNAH12, PLA2G6, TMEM232, DCDC1,
DAW1, WDR38, RSPH10B, LRRC23, RPP38-DT, ERICH3, DYNLT5, ENO4, ZNF474, OSCP1, CCDC148, DZANK1, FAM227A, LINC01708, SRGAP3-AS2, C16orf46, KATNIP, WDR90, TPPP3, DCDC2B, VWA3B, FHAD1, PRR29, NKX2-1, SPEF1,
OVGP1, PPP1R42, DRC2, SCGB1A1, NME5, CFAP100, RHPN1, SLC16A11, LMLN, CFAP221, TMEM190, CFAP99, CFAP91, SLC9C2, BBS5, SPAG6, DRC8, GRIN3B, DRC3, CCNO, TUBA4B, LINC01014, KIAA2012, FOXJ1, LRGUK,
DYNC2I2, DNAI2, STK33, PRR29-AS1, PBX4, DNAH6, C10orf95, TDRP, TSGA10, RABL2A, PPIL6, DNAH7, UBXN10, CLBA1, ENKUR, SCGB1D4, CCDC81, B9D1, DRC7, C21orf58, TCTN2, DYDC2, TMEM67, C20orf96, LZTFL1,
CFAP73, BBOF1, RSPH1, ODAD2, RNF157-AS1, RSPH9, CIBAR2, RSPH4A, IFT56, CROCC2, AGBL2, DNAI4, PACRG, C7orf57, SPAG8, TTC34, USP43, DNAH9, MDH1B, NUP62CL, CFAP251, CFAP157, NHLRC4, WDR49, DNAH10
